Organism: Homo sapiens
Source: BloodGen3 blood transcription modules
Method: co-expression across 16 blood transcriptome conditions

Genes (29):
- REPS2 (RALBP1 associated Eps domain containing 2)
- OLFM4 (olfactomedin 4)
- LOC642373
- FKBP9P1 (FKBP prolyl isomerase 9 pseudogene 1)
- BMX (BMX non-receptor tyrosine kinase)
- SLC11A1 (solute carrier family 11 member 1)
- KLF6 (KLF transcription factor 6)
- PGM5 (phosphoglucomutase 5)
- CD163 (CD163 molecule)
- ARHGAP24 (Rho GTPase activating protein 24)
- OTX1 (orthodenticle homeobox 1)
- TPST1 (tyrosylprotein sulfotransferase 1)
- IL1R2 (interleukin 1 receptor type 2)
- PRUNE2 (prune homolog 2 with BCH domain)
- LOC144383
- ZBTB16 (zinc finger and BTB domain containing 16)
- OLAH (oleoyl-ACP hydrolase)
- ERLIN1 (ER lipid raft associated 1)
- LOC654055
- ASPH (aspartate beta-hydroxylase)
- SPP1 (secreted phosphoprotein 1)
- LOC650140
- ORM2 (orosomucoid 2)
- INHBB (inhibin subunit beta B)
- ADORA3 (adenosine A3 receptor)
- ERGIC1 (endoplasmic reticulum-golgi intermediate compartment 1)
- FOXC1 (forkhead box C1)
- FLT3 (fms related receptor tyrosine kinase 3)
- RAB3D (RAB3D, member RAS oncogene family)

Module: M16.70
Module aggregate: A33
